GO term: Dom34-Hbs1 complex
Species: Aspergillus nidulans FGSC A4
Database: Gene Ontology annotations
Description: A protein complex consisting of one subunit known as Dom34 or Pelota that has similarity to translation termination factor eRF1, and another subunit, Hbs1, that is a GTPase with similarity to translation termination factor eRF3. The Dom34-Hbs1 complex has a role in cotranslational mRNA quality control by promoting ribosomal subunit dissociation and peptidyl-tRNA release when translation is stalled, facilitating no-go decay and nonstop decay.
Identifier: GO:1990533
Synonyms: Dom34:Hbs1 complex
Parent terms: is a protein-containing complex
Aspect: cellular component
Evidence codes: IBA biological aspect of ancestor; IEA electronic annotation

Genes annotated directly (2):
- ANIA_02063 (putative translation elongation factor EF-1 subunit): part of, IEA
- ANIA_04530 (putative translation factor pelota): part of, IBA; IEA
